Transcription factor: TRERF1 (transcriptional regulating factor 1)
Species: Homo sapiens
Database: ChEA3 tissue library, retina
Content: genes co-expressed with the factor in samples of this tissue

Co-expressed genes (300):
GIT2 TMEM44 MTMR11 SMAGP IKBKB SP140L SSRP1 NT5DC4 RAB3B FMNL3 TCF7L2 CMTM1 RAD51 ACTR3 GNB4 NAP1L4P1 POLA2 CKLF RAB40A NTF4 ZNF707 PRR11 SLC37A2 FAM111A NAGPA
FBXO43 ATP8B2 MLXIP SKA1 PPRC1 SACK1D INKA1 SGO1 MMP19 EHBP1L1 UGGT1 SHCBP1 PPP2R3A LRIG3 TEP1 ZW10 SMURF2 SNX7 ERCC6L CKAP2L ATP8B3 GPR39 USP40 BCL10 HRH1
LACTB FOXM1 KIF11 DLG5 DEPDC1B NCAPD2 APOBEC3B GINS4 RP11-33O4.2 ENPP1 TRIM14 CD44 FAM167B PTPN12 SYNJ2 SATB2 NDE1 TMEM263 VDR GTSE1 ARHGAP11A SLC25A37 ABC13-47488600E17.1 ZNHIT6 STX2
CASP2 HJURP RACGAP1 LIN9 RAD52 UBASH3B FKBP11 PLCB3 PPFIBP1 GJC1 EDEM1 MEAK7 GLYATL2 NECAP2 WASHC4 EP400 MT2A MELK TPX2 SEC23IP CTD-2547E10.6 RP11-603J24.7 BATF3 HDAC1 RAET1G
ARL4C HERC4 ADAMTS14 ARF6 CDC42EP3 GTPBP8 RASA3 GRB14 PPP1R18 ANKLE2 ARL14EPL BUB1 HHIPL2 SOCS2 DIO1 ACTB RAD54L TACC3 ETV4 AADAC ASAP1 KCTD10 YWHABP2 CENPI TRIO
DCLRE1B CDCA8 ESPL1 MAP3K7CL LURAP1 RPL18AP7 ASAP2 PFN1 GNA12 ELK3 KIF18B METAP1 RAET1K FHOD1 ARSK OSR1 PEAK3 CHEK2 BTN3A1 RP4-800G7.2 ZNF341 SRGAP2D BMAL2 NUMBL IPO8
CAPZA1 DTX3L SLC23A3 RIGI PIGW RUMY2 TBXA2R STK10 TIPE1 IFNA13 PGAM1P7 SGO2 CDH13 DBF4B SNX18P1Y FANCD2 NCAPG2 SLC25A43 TROAP NME6 BICC1 FKBP1A KIF23 RP11-139E19.2 ZNRF1
SRPX AC098614.2 PIMREG DHX33 UBL5P4 SLC9A5 EXOG RAI14 TIMELESS IFT25 SH3BP4 TGM2 SHC1 CFL1 TMEM65 COL13A1 AC004980.10 RECQL AC141586.5 PLEKHN1 FUT2BP DOP1B POLR3G MKI67 PROSER3
SKA3 CIT VPS26BP1 CCNJL CALM2P2 ANAPC7 SH2B3 ARHGAP29 CLDN14 ACTR2 C12orf75 E2F7 SPAG5 CTD-2514C3.1 RPS4XP6 HAUS8 KRT81 NAA15 ATP6V0CP1 STIL CLCA3P C18orf54 TAF2 RPSAP52 SPDYE9
IKBKE CENPO PA2G4P4 NCAPH GCLM UGCG NIBAN2 CENPA PLK3 KIFC1 VSIG10 PIF1 KIF20A CDCA2 ITGA3 DLGAP5 PTPN9 OSCAR ROR1 RP11-419C5.2 SPATS2 DNMT1 CAMK1G CHRAC1 DNAJC13
EPHA2 ORAI1 DOCK1 AIDA PA2G4 BNIP3P4 MYOF PRKD1 OR2D3 ITPRIPL2 RAP1B CLIC1 GBP3 POGLUT3 KIF4A CCDC18 AP000866.1 TMSB10 SGPL1 DDX55 MICB XXBAC-BPG248L24.12 CHST7 NRGN CCHCR1
KIF18A CAV1 TPM4 ZC3H4 PAK2 CASP6 PLIN3 FHL2 RPL7P14 IL7 FKBP9P1 FAM133B NBR2 HMGA1 NOP2 MGLL MAP7D3 TMEM39B CDC42SE1 RABIF ARHGEF40 GPT2 FOXC2 CPOX WDR77
